Organism: Rattus norvegicus
Source: miRecords validated targets

Validated targets (1):
- Agtr1a (angiotensin II receptor, type 1a): PMID 20735984

microRNA: miR-155
